# Ooep

Organism: Mus musculus
Source: miEAA, miRTarBase mature

microRNAs (12):
- mmu-miR-5099
- mmu-miR-3089-5p
- mmu-miR-804
- mmu-miR-706
- mmu-miR-876-5p
- mmu-miR-10b-5p
- mmu-miR-339-5p
- mmu-miR-5135
- mmu-miR-1934-5p
- mmu-miR-10a-5p
- mmu-miR-1195
- mmu-miR-1199-5p
